# Leber congenital amaurosis 14

Organism: Mus musculus
Source: Alliance of Genome Resources disease annotations
Evidence codes: IEA electronic annotation; TAS traceable author statement

A Leber congenital amaurosis that has material basis in mutation in the LRAT gene on chromosome 4q31.

Associated genes (1):
- Lrat (lecithin-retinol acyltransferase (phosphatidylcholine-retinol-O-acyltransferase)): implicated, TAS (Lrat<tm1Kpal>) PMID:18296659 | implicated via orthology, IEA based on LRAT (Hsa)

Identifier: DOID:0110188
Synonyms: LCA14; LRAT-RELATED CONDITION; LRAT-RELATED DISORDERS
Parent terms: is a autosomal recessive disease; is a retinitis pigmentosa; is a Leber congenital amaurosis
